Organism: Homo sapiens
Source: Harmonizome dataset GDSC Cell Line Gene Expression Profiles
Set type: cell line
Association: gene-cell line associations by differential expression of gene across cell lines
Measurement: gene expression by microarray

High expression (165):
ALDH1L1, UPK1A, REN, BCAT2, THADA, TRPV6, TRAK1, GDPD3, SEPTIN8, SASH1, UPK2, FER1L4, DTX4, SLC16A5, BLCAP, UPK3B, CPNE1, ETV7, CROT, PRRG2, PPP1R12B, CNGA1, BCAS1, SRC, CBLC,
PKN2, GNPDA1, SRPX2, EML2, KCNN4, VRK3, MBOAT7, ZNF446, CAMK2G, GSTM1, PADI3, CASQ1, TNFAIP2, LIPE, PPP2R2B, SNRNP70, CNOT3, ZNF224, YWHAB, TRIM31, BCAP31, FBLN1, AGO4, XRCC1, CYP4B1,
EPB41L1, RHBG, PRKD2, GALNT1, MCCC1, CEL, SCNN1B, GABBR2, SSH3, ZNF219, JPH2, SLC1A5, IRF3, ANXA9, MAST4, BPGM, SNCG, FABP4, SLC16A7, MYH14, SH2D4A, ACOX1, GSTM2, TMPRSS4, NFRKB,
PCDH1, CYP3A7, CTSH, NLRP2, PSCA, CAPN1, VGLL1, LPCAT4, BICRA, SPHK2, EVPL, ERGIC3, AADAC, VIPR1, CHKA, PLXNA1, SCCPDH, CSNK1D, RABGAP1L, TEAD3, SH3TC2, OPRL1, ARHGAP35, AP1G2, PPL,
SLC1A3, TNFRSF21, IRF1, RHOBTB2, GP9, LMBR1L, ANGEL1, GORASP1, TLR3, ITPKC, BAIAP2, ACOX3, ALOX5, REEP4, TMEM51, PIK3C2B, ZFP36L2, HOXA1, MAPK8IP3, LY6D, TRAFD1, PPFIBP2, UGT1A6, TFPT, NDEL1,
RGS12, ACAA1, LAMA5, NDRG2, TMEM40, ALDH3A1, SOX13, RMND5B, PLXNB2, NOSIP, STRN4, PSMB10, KEL, ZNF587, PURA, LYPD3, KIF3B, MMRN2, ZNF331, BHLHE41, RECQL5, BAX, AAK1, PEPD, KRT7,
CLPTM1, CYP2J2, CLDN4, CELP, ADGRF1, TEX11, FAM106A, DEFA4, IDUA, STK24, ALDH6A1, BAZ2A, DUSP9, SPSB3, MPZL2

Low expression (117):
DSTN, RBM5, IFRD2, RBM6, GNAI2, TUSC2, TMEM115, HYAL2, HNRNPDL, CYB561D2, RABGAP1, NPRL2, RASSF1, IFT38, FER, RRBP1, DOCK4, HEMK1, WFDC2, HYI, KLHL9, KMT5A, CYP1B1, CARD8, H2AC17,
NDUFA7, ARFRP1, TMEM131L, MAPKAPK3, CBX5, WAPL, LDHA, COL18A1, CDKAL1, GSTA4, DNA2, HPS5, FMOD, SLC26A4, SMNDC1, CORO1C, PDHB, FOXF1, POP1, FASTKD3, CDH19, PAX8, SLC25A15, ADAM5, KLF13,
TRIM10, NTS, FHIT, IGF1, CD3D, LOX, BNC2, PIAS2, ABHD14A, MMP3, G0S2, RAD54B, EDNRA, GPATCH4, SIRT1, ARHGEF15, CARF, PAFAH1B2, SULF1, WDR12, GNL2, CYP2R1, YWHAH, PARP6, ITGA7,
COPS4, HPN, TOPORS, ASTN1, AHSG, BMP8B, OSTF1, TLN2, RAB28, CERK, DCN, YEATS2, CNTNAP3B, ALB, LY96, SEC61A2, SMC3, ARHGEF9, SDC2, ADGRE1, CYP19A1, ZNF214, MALT1, NDUFB6, NR2C2,
KLF1, CAPRIN1, NOL10, EXOSC9, SIX2, MYO7A, RAPGEF4, SLC16A2, KMO, AMD1, USP13, CHRNA5, NPY4R, ST6GAL1, NUS1P3, PDCD11, DUSP12

Set: SW780
disease: transitional cell carcinoma (Cell Line Ontology, CLO_0009199)
